PMC2742312-1479-7364-3-3-221-S3.PDF-275-KLF12 KLF12
Homo sapiens, Enrichr library Rummagene transcription factors

Study: PMC2742312
Set type: gene sets mined from supplementary tables of open-access papers
Resource: https://rummagene.com/

Genes (22):
ABCC4 COMMD6 DCT DOCK9 EDNRB FARP1 GPR180 KCTD12 MBNL2 MYCBP2 OBI1 POU4F1 RAP2A RBM26 SLITRK5 SOX21 SPRY2 TGDS TM9SF2 UBAC2 UCHL3 UGGT2
